KLHL7-related cold-induced sweating-like syndrome
Homo sapiens, GenCC gene-disease validity submissions

Identifier: MONDO:0035824

Genes (1):
- KLHL7 (kelch like family member 7): supportive (autosomal recessive, Orphanet) PMID:29074562
